microRNA set: GO0005929 cilium
Species: Mus musculus
Database: miEAA, miRWalk GO mature

microRNAs (26):
mmu-let-7b-5p mmu-miR-122-5p mmu-miR-124-3p mmu-miR-125b-5p mmu-miR-136-5p mmu-miR-149-5p mmu-miR-15a-5p mmu-miR-17-5p mmu-miR-181a-5p mmu-miR-190a-5p mmu-miR-19b-3p mmu-miR-223-3p mmu-miR-26a-5p mmu-miR-301b-3p mmu-miR-30e-5p mmu-miR-324-3p mmu-miR-324-5p mmu-miR-326-3p mmu-miR-340-5p mmu-miR-34b-5p mmu-miR-362-5p mmu-miR-425-5p mmu-miR-466h-5p mmu-miR-7b-5p mmu-miR-9-5p
mmu-miR-96-5p
